Organism: Homo sapiens
Source: Harmonizome dataset DGIdb Drug Targets 2026
Set type: drug
Association: protein-drug associations by data aggregation and curation
Measurement: association by data aggregation

Genes (46):
PIP PLD1 HEXB HSPB2 NCOA3 COL18A1 CETP MUC16 MYOD1 EDN1 GAPDH CCND1 UGT1A4 GGT1 KLK3 DHFR BGLAP NRG1 TGM2 CBFB RUNX1 TYMS TGFB1 PGR BRCA1
ERBB2 NTRK1 THPO RORC MPHOSPH8 ESR1 PPARD VDR KDM4E BAZ2B KCNH2 ALDH1A1 KDM4A TP53 CYP2C19 GMNN NFE2L2 CYP2D6 EHMT2 CYP3A4 AR

Gene list: TAMOXIFEN CITRATE
Link: https://dgidb.org/results?searchType=drug&searchTerms=TAMOXIFEN CITRATE
